Set: Generalized glycogen storage disease of infants
Species: Homo sapiens
Database: Enrichr library DisGeNET
Set type: genes associated with a disease
Resource: https://www.disgenet.org

Genes (28):
- CPT2 (carnitine palmitoyltransferase 2)
- EPHA3 (EPH receptor A3)
- UGT1A10 (UDP glucuronosyltransferase family 1 member A10)
- SLC17A5 (solute carrier family 17 member 5)
- UGT1A4 (UDP glucuronosyltransferase family 1 member A4)
- UGT1A6 (UDP glucuronosyltransferase family 1 member A6)
- DES (desmin)
- ACTN3 (actinin alpha 3)
- UGT1A (UDP glucuronosyltransferase family 1 member A complex locus)
- UGT1A3 (UDP glucuronosyltransferase family 1 member A3)
- GAA (alpha glucosidase)
- UGT1A1 (UDP glucuronosyltransferase family 1 member A1)
- G6PC1 (glucose-6-phosphatase catalytic subunit 1)
- GLA (galactosidase alpha)
- IKZF2 (IKAROS family zinc finger 2)
- UGT1A5 (UDP glucuronosyltransferase family 1 member A5)
- MGAM (maltase-glucoamylase)
- TNNT2 (troponin T2, cardiac type)
- UGT1A8 (UDP glucuronosyltransferase family 1 member A8)
- ARSB (arylsulfatase B)
- EIF3K (eukaryotic translation initiation factor 3 subunit K)
- FUT1 (fucosyltransferase 1 (H blood group))
- STBD1 (starch binding domain 1)
- ACE (angiotensin I converting enzyme)
- UGT1A7 (UDP glucuronosyltransferase family 1 member A7)
- SI (sucrase-isomaltase)
- IGF2R (insulin like growth factor 2 receptor)
- UGT1A9 (UDP glucuronosyltransferase family 1 member A9)
